respiratory chain complex IV assembly
Drosophila melanogaster, Gene Ontology annotations

The aggregation, arrangement and bonding together of a set of components to form respiratory chain complex IV (also known as cytochrome c oxidase), the terminal member of the respiratory chain of the mitochondrion and some aerobic bacteria. Cytochrome c oxidases are multi-subunit enzymes containing from 13 subunits in the mammalian mitochondrial form to 3-4 subunits in the bacterial forms.

Identifier: GO:0008535
Synonyms: cytochrome c oxidase complex assembly
Parent terms: is a cytochrome complex assembly
Child terms with annotated genes: mitochondrial respiratory chain complex IV assembly (25)
Aspect: biological process
Evidence codes: IBA biological aspect of ancestor; IEA electronic annotation; ISS sequence or structural similarity

Genes annotated directly (5):
- CG4942 (uncharacterized protein): involved in, ISS
- Cox10 (Cytochrome c oxidase assembly factor 10): involved in, ISS
- Coa7 (Cytochrome c oxidase assembly factor 7): involved in, IBA
- CG42376 (uncharacterized protein): involved in, IEA; IBA
- Scox (Synthesis of cytochrome c oxidase): involved in, IEA

Further genes annotated to more specific terms (21):
CG42496, l(3)87Df, CG13018, Surf1, CG11562, CG12935, Cox17, CG42375, Ccdc56, Cox11, l(3)neo43, CG31913, CG14483, CG44194, COX6B, Cep89, CG17776, CG34242, CG17996, CG15653, CG4186
